Organism: Homo sapiens
Source: ChEA3, Enrichr query co-occurrence library
Content: the 300 genes that most often appear with the factor in gene lists submitted for enrichment analysis

Co-occurring genes (296):
HHAT, CHD6, PAX6, CACNA1A, ONECUT2, AURKB, NR5A2, NCOA3, LHX2, SLC6A2, CELSR1, KIF26B, LHFPL3, SYT2, GBX2, EBF3, PXDN, PAX2, MAFB, PAX7, HOOK2, CXCR4, SATB2, FZD7, CASZ1,
FOXC1, ZIC2, GATA3, PITX2, ESR1, NPPC, PLPPR3, PAX5, ESRRG, LPAR1, ZFHX3, ATF3, PROX1, LHX9, NR2F2, NFIA, NMNAT2, CACNA1B, HOOK1, GLI2, BDNF, OLFM1, LMX1B, MECOM, PTP4A3,
TINAGL1, PRDM16, FOXD3, PLXNA2, LHX1, NPTX2, EGR2, NEUROG2, POU4F1, EN1, ANK1, CADPS2, HEY2, ZIC5, DDR2, IGSF21, NELL2, INSM1, RHBDL3, CAMTA1, FZD9, EGR1, RORA, ECEL1, LEF1,
BHLHE40, FOXA1, FOS, PTPRN2, UNC5B, EBF2, GFI1, MNX1, PAX3, NFASC, NAV2, ISL2, RET, ONECUT1, PCDH8, SERPINB8, THBS1, EBF1, POU3F1, MSX1, EGR3, MDGA1, SHANK2, GSE1, EN2,
NR4A2, SIM2, GATD3, SYT6, GRID1, SOX2, RUNX1T1, LMX1A, CYP26B1, OSER1, NEGR1, DLX1, IRX3, KCNMA1, MEIS2, LHX5, RFX4, CBFA2T3, RUNX3, SHOX2, PTPRU, SALL3, IGF2BP1, EFNA5, CACNA1E,
STC2, SOX13, FGFR1, RAP1GAP2, SOX9, LRIG1, CYP26A1, TFAP2A, NAV1, MMP25, MYB, LAMC2, GAD1, CADM1, GATA2, MLF2, BCL11A, DLGAP2, OTX2, IRS1, UNCX, HMCN1, CDH4, ESPN, SKOR1,
ABTB3, PITX1, PBX1, EPHB2, RELN, SIX1, SIX2, CNTN2, CCND1, JPH3, LHX3, NEUROD1, NPTX1, NFATC1, DMRTA2, CRMP1, SMAD6, TRPM2, BCL11B, NPAS2, BMP7, AJAP1, UNC5A, RGS18, ALX4,
TBX2, BTG2, CAMK2N1, NTN1, PCDH1, TNFRSF11A, HLX, NTM, FMN2, TPM1, EGFR, EGLN3, TWIST2, KLHDC8A, DLX2, DLL4, BRSK2, KCNH1, MEGF11, SP8, PTCH1, ZMIZ1, LRRFIP1, DNM3, TGFB2,
LAMC1, FMO4, MOCOS, FGFR3, HMGA2, TGFBR3, MEIS1, DNER, PRKCSH, VSIG2, HIVEP3, GRIK3, MN1, S100G, EMX1, MPP2, LGALS12, GATA6, SERTAD4, KLF4, ANK3, GRIN2A, TFAP2C, TMCC2, NR5A1,
MED12L, MELTF, PCDHGA5, ADRA2A, EYA2, BARHL2, CYP1B1, PRKG1, ERBB4, SGK3, RAP1GAP, TENM4, NFIC, DNAJC6, POU3F2, EPHB1, CDH23, CACNA2D3, DPP10, TAL1, TBX1, CR2, INHBB, GNAS, HES3,
OTX1, SCRT1, ITM2C, NECTIN1, DPYSL5, EOMES, PRDM1, ISL1, NEDD4L, RASSF5, TMEM163, PDE5A, NFIB, DISP3, FOXN4, CELSR3, ANKS1B, GREB1, NR2F1, RARA, ATP2B4, KIF5C, VGF, ADM, PLXNC1,
GDF15, BMP2, AGAP1, BCL2, JUN, RGMA, IRX2, SCN8A, RGS16, GPR158, MCF2L, DLEC1, NRXN1, NTNG2, UNC5C, NHLH2, BACH2, CUX2, NPAS3, IRX4, EPAS1

Transcription factor: LHX4 (LIM homeobox 4)
